endoplasmic reticulum quality control compartment
Saccharomyces cerevisiae S288C, Gene Ontology annotations

A subcompartment of the endoplasmic reticulum in which proteins with improper or incorrect folding accumulate. Enzymes in this compartment direct proteins with major folding problems to translocation to the cytosol and degradation, and proteins with minor folding problems to the ER, to interact with chaperon proteins.

Identifier: GO:0044322
Synonyms: ER quality control compartment; ERQC
Parent terms: is a cellular anatomical structure; part of endoplasmic reticulum
Aspect: cellular component
Evidence codes: IEA electronic annotation

Genes annotated directly (1):
- MNL1 (alpha-1,2-mannosidase MNL1): located in, IEA
